# HARS2

Organism: Homo sapiens
Source: Enrichr library BioPlex 2017
Set type: proteins that physically interact with the named protein or belong to its complex
Resource: http://bioplex.hms.harvard.edu/

Genes (18):
CD79A, DKKL1, FAM167A, FAM174A, GORASP1, HARS1, HSPD1, LAMP3, LRP1, MRPL12, MRPL21, NDUFS7, OTC, PMEL, PRKAB1, SDHB, SUCLA2, YBEY
